# MSappppp

Organism: Caenorhabditis elegans
Source: WormBase anatomy annotations

Embryonic cell of pedigree MSappppp.

Genes expressed here (3):
- egl-18 (Putative transcription factor egl-18): WBPaper00004833
- elt-6 (Transcription factor elt-6): WBPaper00004833
- hlh-1 (Myoblast determination protein 1 homolog): WBPaper00001358

Identifier: WBbt:0006596
Parent terms: is a body wall muscle cell from MS lineage; is a embryonic cell; is a DML muscle
